Compounds and their targets, DrugCentral
Organism: Human cytomegalovirus (strain Merlin)

letermovir: DNA terminase complex (TRM1|TRM2|TRM3; inhibitor; mechanism of action; pEC50 8.678; enzyme)
